Organism: Homo sapiens
Source: ChEA3 tissue library, osteoblast
Content: genes co-expressed with the factor in samples of this tissue

Co-expressed genes (300):
OVOL2, GIMAP4, OR6N2, FGD3, MTCO1P54, IKZF1, JAML, RP11-88I21.1, ITGAM, LYZ, CCR5, SIGLEC7, SIGLEC1, CD300LF, SYK, CD163, MS4A7, RP3-407E4.4, GHRHR, IL10RA, LCP2, HK3, ATP5PBP4, SASH3, AOAH,
TIFAB, WDFY4, MRC1, TYROBP, CTAGE12P, CD84, NFAM1, KRT18P26, RP11-736I10.2, CSF3R, NOL8P1, DDX39AP1, C16orf82, RP11-302F12.2, SRMP1, PTAFR, PON1, TPSB2, AMDHD1, IGLL5, TMC8, RNASE10, WIZP1, SHE, MUC17,
AQP2, ASGR2, OR56A7P, OR6C74, RP11-285M22.2, RP11-583F24.5, CKBP1, ADAD1, RP11-498E11.2, GRAMD2A, AHCYP5, OR51C1, CFC1, LILRB2, FCGR2B, ACTRT1, AC092568.1, FAM32BP, ELMO1, MS4A4E, RP11-296L22.7, CCL14, HMHB1, PCED1CP, PPP1R26P4,
CD300E, OR2T3, SLC4A1APP2, TAS1R2, LA16C-60G3.7, HM190170.1, BSNDP4, IGLV4-3, KRT18P67, RP11-393N4.1, CCL24, SLC22A20P, FOXN4, CEACAM18, ACTRT2, GUSBP10, RP11-388M20.7, CST9L, AC068042.1, FAM166AP5, IFNWP15, IGHV3-73, KLF3P2, KRTAP10-10, NANOGP2,
NDUFB9P3, OR10H1, OR4L1, OR8A2P, RP11-453O22.1, RP11-521P1.1, RP4-614C10.5, ZFYVE9P1, TBC1D3P7, ZNRF4, AC079325.5, AP006294.2, C10orf120, CTD-3187F8.12, CYB5AP4, GLT6D1, KRTAP19-4, NMNAT1P2, NMS, OPN1MW3, OR4K6P, OR56A3, OR7A10, PRSS38, RARRES2P3,
RP11-112L18.1, RP11-447E20.1, RP11-53M11.5, RP11-548K12.9, SLC2AXP1, SPINT3, ZSWIM5P3, PRMT8, CR1, OR2Y1, RP11-536C10.14, OTOG, SALL1P1, SPATA31C1, VCX3A, AKAP8P1, LY6L, OR56A4, TCP11X2, CIMIP1, KRT127P, TLR7, OR2AT1P, PGLYRP2, CD33,
HOXB1, TRIM40, GOT1L1, OR10G3, TTLL8, RP11-8P13.1, KSR2, KRTAP19-2, RP11-185O21.1, RP11-96J19.4, RP11-983G14.5, SSX8P, KRTAP12-2, MSRB1P1, GH1, MTCYBP15, FFAR3, FRMD8P1, NOS2P3, BPIFB1, MUC22, IL9RP2, KRTAP10-1, OR51G1, KIR2DL4,
NOTCH4, MUC16, MPEG1, CTB-52I2.3, RP1L1, NXF2, MAGEB1, OR7E41P, OR8B2, RP11-560A7.1, RP11-822E23.5, PRPS1L1, IGHE, GPX5, BASP1P1, CNN2P8, PRR20C, CNN2P3, KRTAP12-1, OR10H2, PRR20A, PRR20B, PRR20D, PRR20E, SALL4P2,
CH17-53B9.4, AC079355.1, IDO2, CDK5P1, MUC2, NIFKP8, CA15P2, CD3D, MOBP, SPTB, SNTG1, TLR12P, RP11-22N12.2, SMIM31, OR7E25P, VN2R3P, PGA3, CTD-2521M24.4, CCDC27, PRR23B, LOXHD1, RP11-294C11.10, SCN4A, OTOP3, OR2Z1,
EPHA10, OR4N1P, PRAMEF11, RETNLB, SLC13A2, CDH7, MUC3A, FUT6, TGM6, DYDC1, SLC22A7, VAV1, ZSCAN22, APOBEC3A, USP17L22, CTB-88F18.2, USP17L11, RP11-223J15.2, HTR3A, RUFY4, RP11-192H23.4, SIGLEC20P, PGBP, AC010518.3, AC011515.2,
AC012497.2, AC073143.1, AC092646.1, AC093698.4, AC103563.7, AC105443.2, AC113618.2, AC114755.2, AC130464.1, AC134915.1, AC144838.3, ACTR3BP3, ADAM6, AF238378.7, AGGF1P7, AL133247.3, AP000351.4, AP000563.2, AP000641.1, ARL2BPP7, ATP5MC1P1, BIRC8, BMI1P1, BTF3P15, C1QL1P1,
CABP2, CARTPT, CATSPER4, CCT4P1, CEACAMP3, CH17-118O6.4, CH17-223I5.1, CH507-236L23.4, CLEC6A, CLRN2, CMB9-14B22.1, CNOT7P2, CT45A2, CT45A8, CTB-23I7.2, CTB-31C7.3, CTD-2014N11.2, CTD-2343P13.1, CYP2AC1P, CYP4F10P, ELK2AP, ELL2P2, EXOGP1, FABP3P2, FAM166AP7

Transcription factor: SPI1 (Spi-1 proto-oncogene)
